Organism: Mus musculus
Source: miEAA, GO Annotations indirect mature

microRNAs (15):
- mmu-miR-302d-3p
- mmu-miR-1971
- mmu-miR-294-3p
- mmu-miR-105
- mmu-miR-302a-3p
- mmu-miR-5127
- mmu-miR-5125
- mmu-miR-3113-5p
- mmu-miR-295-3p
- mmu-miR-291a-3p
- mmu-miR-1981-5p
- mmu-miR-150-5p
- mmu-miR-3474
- mmu-miR-3110-5p
- mmu-miR-302b-3p

microRNA set: negative regulation of protection from non-homologous end joining at telomere (GO:1905765)
